diabetes insipidus
Xenopus tropicalis, Alliance of Genome Resources disease annotations

A kidney disease that is characterized by polydipsia and polyuria with a dilute urine having a specific gravity less than 1.010, hypernatremia, and dehydration.

Identifier: DOID:9409
Parent terms: is a pituitary gland disease; is a kidney disease
Child terms with annotated genes: central diabetes insipidus (1); Wolfram syndrome (2); nephrogenic diabetes insipidus (12)
Evidence codes: IEA electronic annotation

Associated genes (8):
- avp (arginine vasopressin): implicated via orthology, IEA based on AVP (Hsa), Avp (Rno)
- prps1 (phosphoribosyl pyrophosphate synthetase 1): implicated via orthology, IEA based on PRS4 (Sce)
- aqp2l (aquaporin-2): implicated via orthology, IEA based on Aqp2 (Rno)
- gh2 (growth hormone 2): marker via orthology, IEA based on GH1 (Hsa)
- has2 (hyaluronan synthase 2): marker via orthology, IEA based on Has2 (Rno)
- aqp2 (aquaporin 2): implicated via orthology, IEA based on Aqp2 (Rno)
- bglap (bone gamma-carboxyglutamate protein): marker via orthology, IEA based on BGLAP (Hsa)
- prps2 (phosphoribosyl pyrophosphate synthetase 2): implicated via orthology, IEA based on PRS4 (Sce)

Further genes annotated to more specific terms (12):
- sirt1 (sirtuin 1)
- wfs1 (Wolfram syndrome 1 (wolframin))
- grn (granulin)
- scnn1a (sodium channel, non voltage gated 1 alpha subunit)
- slc4a4 (solute carrier family 4 member 4)
- uox (urate oxidase)
- aqp3 (aquaporin 3 (Gill blood group))
- rnf40 (ring finger protein 40, E3 ubiquitin protein ligase)
- clcnka (chloride channel protein ClC-Ka)
- stim1 (stromal interaction molecule 1)
- cisd2 (CDGSH iron sulfur domain 2)
- avpr2 (arginine vasopressin receptor 2)
